# Contusions

Organism: Homo sapiens
Source: Rat Genome Database disease ontology annotations
Evidence codes: ISO sequence orthology

Injuries resulting in hemorrhage, usually manifested in the skin.

Genes annotated directly (9):
- CCL2 (C-C motif chemokine ligand 2): ISO PMID:16832247
- CTSL (cathepsin L): ISO PMID:11788364
- CTSH (cathepsin H): ISO PMID:11788364
- CTSB (cathepsin B): ISO PMID:11788364
- SLC38A2 (solute carrier family 38 member 2): ISO PMID:24045877
- PNMT (phenylethanolamine N-methyltransferase): ISO PMID:18987458
- TH (tyrosine hydroxylase): ISO PMID:18987458
- DBH (dopamine beta-hydroxylase): ISO PMID:18987458
- F2 (coagulation factor II, thrombin): ISO PMID:11186232

Further genes annotated to more specific terms (7):
C3, CASP3, CASP8, IL1B, IL6, PYCARD, TNF

Identifier: DOID:9005166
Synonyms: Bruise; Bruises; Contusion
Parent terms: is a Nonpenetrating Wounds
Child terms with annotated genes: Brain Contusion (6); Pulmonary Contusion (2)
